microRNA: gga-miR-143-3p
Species: Gallus gallus
Database: miRDB v6.0
Method: targets predicted by MirTarget, scored from 50 to 100; a score above 80 is most likely real

Predicted targets, score 80 to 90 (61):
A1CF, AADAT, ADAM12, ADRB2, ARHGAP42, C12orf75, C1GALT1, CCNT2, CENPQ, CEP112, CNTNAP5, DNAJB9, DPH6, ETV6, FAM161B, FBXL7, FGF7, FRMD5, GAS7, GLI3, GPATCH2, HPS5, HSPA13, JAZF1, KBTBD11,
KCNA6, KCNJ6, LMO4, LOC427973, LYPD1, MAN1A1, MFSD1, MYCT1, NPR3, NR6A1, NUAK2, PAPD5, PBLD, PCMT1, PDGFRA, PDPK1, PEX5L, PFDN4, PIM3, PKIB, PPM1E, PURA, SH3BGRL3, SLC38A2, SOGA1,
TBC1D5, TFAP2B, TINAG, TMEM185B, TRAPPC8, UBE3C, UPF1, WDSUB1, XKR6, ZNF148, ZNF384

Predicted targets, score 90 to 100 (40):
ABL2 ACTBL2 ADAMTS20 ADD3 ATP10A CCPG1 CMTM3 COLQ DCLK1 DIP2B DTNB EHMT1 FAR1 FRS2 GXYLT1 IFITM5 IGFBP5 IPMK ITM2B LARP1 LARP4 MSI2 NFATC1 NFATC2 NT5DC1
PHF6 PPME1 RALB RBM18 RBM24 SCAMP4 SLC45A4 STRN3 TASOR2 TEX2L TMEM121 TMEM41B TMEM8B TNFSF10 VAPB

Transcript models since retired from RefSeq, score 80 or more (53):
XM_015281398, XM_015285237, XM_015296173, XM_015281557, XM_015283879, XM_415707, XM_015296178, XM_015283889, XM_015296168, XM_015294439, XM_015286360, XM_015284831, XM_015289967, XM_015283887, XM_015296182, XM_419832, XM_015296172, XM_015278653, XM_015289820, XM_015296180, XM_015296167, XM_424482, XM_015281561, XM_015290240, XM_015294440,
XM_015281819, XM_015296170, XM_015296176, XM_015285235, XM_015296183, XM_015287980, XM_015278743, XM_015284551, XM_015284550, XM_015284116, XM_015284514, XM_015290375, XM_015283878, XM_015281556, XM_003643977, XM_015287939, XM_015296171, XM_015296185, XM_015291885, XM_015283877, XM_015285818, XM_419232, XM_015296177, XM_015293465, XM_015285229,
XM_015283874, XM_004947259, XM_015284470
